dendritic tree (GO:0097447)
Mus musculus, miEAA, GO Annotations indirect mature

microRNAs (21):
- mmu-miR-3470a
- mmu-miR-425-5p
- mmu-miR-340-5p
- mmu-miR-369-3p
- mmu-miR-190b-5p
- mmu-miR-667-3p
- mmu-miR-15a-5p
- mmu-miR-483-5p
- mmu-miR-532-3p
- mmu-miR-374c-5p
- mmu-miR-9-5p
- mmu-miR-1954
- mmu-miR-743a-3p
- mmu-miR-494-3p
- mmu-miR-674-5p
- mmu-miR-743b-3p
- mmu-miR-3473d
- mmu-miR-149-5p
- mmu-miR-484
- mmu-miR-181a-5p
- mmu-miR-190a-5p
